Organism: Homo sapiens
Source: Probes & Drugs

Targets (4):
- PIK3CD (phosphatidylinositol-4,5-bisphosphate 3-kinase catalytic subunit delta): inhibitor; biochemical pActivity 7.74; cellular pActivity 7.75; drug target
- PIK3CG (phosphatidylinositol-4,5-bisphosphate 3-kinase catalytic subunit gamma): inhibitor; biochemical pActivity 6.07; cellular pActivity 6.07
- PIK3CA (phosphatidylinositol-4,5-bisphosphate 3-kinase catalytic subunit alpha): inhibitor; biochemical pActivity 4.48; cellular pActivity 4.48
- PIK3CB (phosphatidylinositol-4,5-bisphosphate 3-kinase catalytic subunit beta): inhibitor; biochemical pActivity 5.57; cellular pActivity 5.57

Compound: AMG-319
